desmosome
Macaca mulatta, Gene Ontology annotations

A cell-cell junction in which: on the cytoplasmic surface of each interacting plasma membrane is a dense plaque composed of a mixture of intracellular anchor proteins; a bundle of keratin intermediate filaments is attached to the surface of each plaque; transmembrane adhesion proteins of the cadherin family bind to the plaques and interact through their extracellular domains to hold the adjacent membranes together by a Ca2+-dependent mechanism.

Identifier: GO:0030057
Synonyms: macula adherens; spot desmosome
Parent terms: is a cell-cell junction
Child terms with annotated genes: outer dense plaque of desmosome (2); inner dense plaque of desmosome (2)
Aspect: cellular component
Evidence codes: IBA biological aspect of ancestor; IEA electronic annotation; ISS sequence or structural similarity

Genes annotated directly (3):
- PKP4 (plakophilin 4): located in, IEA; ISS
- UBA1 (ubiquitin like modifier activating enzyme 1): colocalizes with, IEA
- DSC3 (desmocollin 3): located in, IEA | is active in, IBA

Genes annotated directly: located in, IEA (17):
B4GALT1, CDH1, CDH2, CDSN, DSP, EVPL, JAM3, JUP, KAZN, KLHL24, PERP, PKP1, PKP2, PKP3, PNN, POF1B, PPL

Genes annotated directly: is active in, IBA | located in, IEA (6):
- DSG4 (desmoglein 4)
- DSG1 (desmoglein 1)
- DSG3 (desmoglein 3)
- DSC2 (desmocollin 2)
- DSC1 (desmocollin 1)
- DSG2 (desmoglein 2)

Further genes annotated to more specific terms (2):
VCL ACTN1
